cell adhesion
Caenorhabditis elegans, Gene Ontology annotations

The attachment of a cell, either to another cell or to an underlying substrate such as the extracellular matrix, via cell adhesion molecules.

Identifier: GO:0007155
Parent terms: is a cellular process
Child terms with annotated genes: cell-substrate adhesion (15); cell adhesion mediated by integrin (3); cell-cell adhesion (62)
Aspect: biological process
Evidence codes: IBA biological aspect of ancestor; IEA electronic annotation; IMP mutant phenotype; TAS traceable author statement

Genes annotated directly (10):
- bar-1 (Beta-catenin/armadillo-related protein 1): involved in, TAS PMID:9716532; IEA
- cdh-10 (Cadherin domain-containing protein): involved in, IEA; IBA
- cdh-3 (Cadherin-3): involved in, IEA; IBA
- ceh-43 (Homeobox domain-containing protein;Homeobox protein ceh-43): involved in, TAS PMID:11747075
- deb-1 (Vinculin): involved in, IEA; IBA
- egl-27 (Egg-laying defective protein 27;GATA-type domain-containing protein): involved in, IMP PMID:9927605
- F47F2.1 (cAMP-dependent protein kinase, catalytic subunit-like): involved in, IBA
- par-3 (PDZ domain-containing protein;Partitioning defective protein 3): involved in, IMP PMID:13129846; IBA
- par-6 (Partitioning defective protein 6): involved in, IMP PMID:13129846
- spon-1 (Spondin-1): involved in, IBA

Genes annotated directly: involved in, IEA (25):
- cdh-1 (Cadherin domain-containing protein)
- cdh-12 (Cadherin domain-containing protein)
- cdh-4 (Cadherin-4)
- cdh-5 (Cadherin domain-containing protein)
- cdh-7 (Cadherin domain-containing protein)
- cdh-8 (Cadherin domain-containing protein)
- cdh-9 (Cadherin domain-containing protein)
- ctn-1 (Alpha-catulin)
- dgn-1 (Dystroglycan 1)
- dgn-2 (Peptidase S72 domain-containing protein)
- dim-1 (Disorganized muscle protein 1)
- fmi-1 (Cadherin EGF LAG seven-pass G-type receptor fmi-1)
- hmp-1 (Alpha-catenin-like protein hmp-1;Vinculin)
- hmp-2 (Armadillo/beta-catenin-like repeat protein;Beta-catenin-like protein hmp-2)
- hmr-1 (Cadherin-related hmr-1)
- igcm-2 (B-cell receptor CD22-like)
- ina-1 (Integrin alpha ina-1)
- ncam-1 (NCAM (neural cell adhesion molecule) homolog)
- pat-2 (Integrin alpha pat-2)
- pat-6 (Paralyzed arrest at two-fold protein 6)
- rig-1 (neuRonal IGCAM)
- T13B5.9 (Leishmanolysin-like peptidase)
- tln-1 (FERM domain-containing protein;I/LWEQ domain-containing protein;Talin central domain-containing protein)
- wrm-1 (Armadillo repeat-containing protein wrm-1)
- Y43F4A.1 (Leishmanolysin-like peptidase)

Further genes annotated to more specific terms (51):
afd-1 B0393.5 bug-1 C34F6.10 C48E7.6 casy-1 ceh-13 clc-1 clc-2 clc-3 clc-4 crb-1 dec-7 dex-1 dlg-1 F26E4.7 F54D1.6 frk-1 igcm-1 igcm-3 jac-1 lam-1 mua-3 mua-6 nid-1
nlg-1 nsy-4 pat-3 pat-4 pin-2 R09E10.5 rig-3 rig-4 rig-6 sax-3 syg-1 syg-2 ten-1 unc-112 unc-40 unc-71 unc-97 vab-23 vab-9 vha-12 wrk-1 zig-1 zig-11 zig-3 zoo-1
zyx-1
